# cortical actin cytoskeleton

Organism: Aspergillus nidulans FGSC A4
Source: Gene Ontology annotations
Aspect: cellular component
Evidence codes: IBA biological aspect of ancestor; IEA electronic annotation

The portion of the actin cytoskeleton, comprising filamentous actin and associated proteins, that lies just beneath the plasma membrane.

Genes annotated directly (1):
- ANIA_00140 (actin-related protein 3): located in, IEA

Genes annotated directly: is active in, IBA (6):
- ANIA_00184 (GMF family protein)
- ANIA_02756 (protein slaB)
- ANIA_07707 (alpha-actinin, sarcomeric (f-actin cross linking protein))
- ANIA_10942 (WD40 repeat domain-containing protein)
- ANIA_11139 (uncharacterized protein)
- cap2 (F-actin-capping protein subunit beta)

Further genes annotated to more specific terms (37):
- acnA
- ANIA_00317 (EF hand domain protein)
- ANIA_00605 (phosphatidate phosphatase App1 family protein)
- ANIA_00673 (actin-related protein 2)
- ANIA_01462 (cytoskeletal protein-binding protein SLA1)
- ANIA_01768 (uncharacterized protein)
- ANIA_02317 (cofilin)
- ANIA_02516 (amphiphysin)
- ANIA_03732 (DUF2013 domain-containing protein)
- ANIA_03815 (protein spaA)
- ANIA_04085 (protein phosphatase 2A structural subunit TPD3)
- ANIA_04168 (SYLF and SH3 domain-containing protein)
- ANIA_04463 (clathrin heavy chain)
- ANIA_04706 (type II myosin)
- ANIA_04963 (formin-binding protein HOF1)
- ANIA_05686 (tropomyosin tpmA)
- ANIA_05778 (WD40 repeat domain-containing protein)
- ANIA_06341 (coronin)
- ANIA_06732 (putative cytokinesis EF-hand protein Cdc4)
- ANIA_07760 (BAR and SH3 domain-containing protein)
- ANIA_08065 (actin-related protein 2/3 complex subunit 3)
- ANIA_08698 (actin-related protein 2/3 complex subunit 4 family protein)
- ANIA_08751 (serine/threonine-protein kinase sidB)
- ANIA_08831 (amphiphysin-like protein RVS161)
- ANIA_09463 (putative Ras GTPase activating protein)
- ANIA_10288 (uncharacterized protein)
- ANIA_10714 (phosphatidate phosphatase App1 family protein)
- ANIA_10980 (uncharacterized protein)
- ANIA_11104 (WASP family protein)
- cap1
- capA (adenylate cyclase-binding protein)
- cdcA (phosphoprotein phosphatase CDC14)
- end3 (cytoskeletal adaptor protein SagA)
- myoA
- pan1 (actin cytoskeleton-regulatory complex protein PAN1)
- sac6 (fimbrin)
- sepA

Identifier: GO:0030864
Parent terms: is a cortical cytoskeleton; part of actin cytoskeleton
Child terms with annotated genes: actomyosin contractile ring (13); actin cortical patch (33)
